# MCM4

Organism: Homo sapiens
Source: Enrichr library BioPlex 2017
Set type: proteins that physically interact with the named protein or belong to its complex
Resource: http://bioplex.hms.harvard.edu/

Genes (12):
- H2BC1 (H2B clustered histone 1)
- MCM10 (minichromosome maintenance 10 replication initiation factor)
- H2AX (H2A.X variant histone)
- H4C1 (H4 clustered histone 1)
- SSRP1 (structure specific recognition protein 1)
- ASF1A (anti-silencing function 1A histone chaperone)
- H3C1 (H3 clustered histone 1)
- MCM3 (minichromosome maintenance complex component 3)
- L3MBTL1 (L3MBTL histone methyl-lysine binding protein 1)
- ASF1B (anti-silencing function 1B histone chaperone)
- MACROH2A2 (macroH2A.2 histone)
- CENPA (centromere protein A)
